UBE2L3 (Homo sapiens): relations recorded in MSigDB transcription factor motif sets

UBE2L3 has its expression controlled by ELF2; ELK1; ETS1; ETS2; GABPA; GABPB2; GTF3A; MAZ; NFE2L2; RFX1; RORA; SP1.